sumoylation
Homo sapiens, Harmonizome dataset Phosphosite Textmining Biological Term Annotations

The process in which a SUMO protein (small ubiquitin-related modifier) is conjugated to a target protein via an isopeptide bond between the carboxyl terminus of SUMO with an epsilon-amino group of a lysine residue of the target protein. (Gene Ontology, GO_0016925)

Set type: biological term
Association: protein-biological term associations by occurrence of biological term in abstracts of publications describing phosphosite on protein
Measurement: association by text-mining

Genes (66):
AKT1 ANXA1 ATF7 ATM ATXN1 AURKB CBX4 CEBPB CHUK ESR1 ESRRA ESRRG ETV6 FEN1 FOS FOXL2 GCM1 GLI2 GRIK2 GSK3B GTF2IRD1 HERC2 HSF1 HSF4 HSPB1
MAP3K7 MAPKAPK2 MAPT MEF2A MEF2C MEF2D MITF MYB NCOA3 NFE2 NFKB2 NFKBIA NOP58 NPM1 NR1H2 NR2C1 NR3C1 NR5A1 PA2G4 PFN2 PGR PIAS1 PML PPARG PPP1R12A
PTEN RANGAP1 RELA RPA2 SATB1 SIRT1 SP1 SREBF1 SREBF2 STAT1 TERF2 TOP1 TOPORS TP53 TRIM28 UBE2I
